Organism: Homo sapiens
Source: TFLink, small- and large-scale evidence (part 4 of 4)

Targets, continued:
SLIRP, HBB, ALG5, NDUFA6, ERICH1, MDH2, MORN1, FAM135A, CDC42SE2, CDADC1, ADGRE1, PPP4R2, LZTS3, JADE1, SLC2A1, GRIN2A, TLN2, SAT1, OR1F1, DHX36, DDX55, ATL1, EEF1A2, DYNLRB1, CHD7,
CSNK2A1, DPY19L4, RAB30, INPP1, PRKAR2A, FERMT3, NUP93, CHIT1, TSNAX-DISC1, SLC22A4, CDK10, TSPAN4, SH2D3C, SMARCC2, HGFAC, PNRC1, FABP5, ICMT, TPR, ZFP36L1, RALGDS, NSUN2, IQUB, PSMG2, ZNF462,
SERPINE1, STRN, COL12A1, SACK1H, PTPN7, HCK, ITPKC, TMEM116, NDUFAB1, NUCB2, RLIM, BCO2, ZNF324B, WNT2B, CDNF, GSX1, ZNF84, REXO2, PCYT2, NFKBIB, TRMT11, FEZ2, ITPR1, MAP4, PSKH1,
PXN, RAD17, ZNF780B, GNG2, RMI2, PAQR8, CTTN, TAS2R41, ANXA7, MUTYH, RNF144A, PPP1CC, ATAD3B, COG4, HNRNPH1, BAP18, GOT1, STAT6, CDC123, GLS, GNMT, LSM5, ZNF607, RBBP7, POLD1,
PFKM, ZCCHC4, SACK1D, WDR83, HMGN1, WASF1, MYO1F, UCK2, RANBP6, CSNK1D, DNAH12, ZAR1L, TNFSF12, METTL26, RAB5IF, ACSL3, TRIM7, ANKRD26, ZMIZ1, PLD3, PDHX, KATNAL2, UBE2Z, TOP2A, ORAI3,
HIPK3, PAK2, PSMA7, GPC2, IGKC, RET, SLC38A7, PGAP2, MEIOC, LRP8, CCAR2, TUBG1, SEC13, LDLR, PNPLA3, APC, STARD4, ABT1, GAREM2, AMOTL2, TCHP, UQCR11, TPH2, PDE5A, TAL2,
DARS2, UAP1, AMPD2, TIGIT, AVL9, HINT2, CLINT1, ABHD12, DACT3, PANK2, CCKBR, SLC5A6, NUDT8, TDRD3, RPUSD1, VPS26B, SLCO3A1, SMTN, SMIM32, TRMT61A, LAMP3, MAP7D2, DKC1, ECT2, CCDC90B,
METTL2B, STMN3, CCDC87, C11orf71, PRPF8, SLC27A6, ST8SIA6, TRDJ1, PSRC1, ATP7B, ZNF608, HS6ST1, OTX1, EIF4H, SGSM2, CCT3, MYO6, EXOSC9, RCAN2, TMEM144, SIRT4, VPS13D, NFKBID, KIF2A, ATOH7,
TCIM, IGF1, CENPE, MARK1, FEM1B, ACTRT2, TREML2, EMC2, TMPRSS5, MARCHF6, IGLV3-32, HIGD2A, UMAD1, TMPRSS6, DPY19L3, IRAK4, EMC1, SOX6, DCUN1D3, LRRIQ3, LITAF, MST1, CALR, CPNE5, BCAR3,
WNT10A, PHTF2, TNFRSF10B, TCERG1, HOXC5, ITGA1, SNRNP25, CNBD2, SREBF1, ARPC5L, CCDC78, AKAP5, ZNF569, EDEM3, EPHX3, CIPC, PDCD1, NPAT, SENP5, CYB5R3, TP53INP2, MAGI3, MISFA, CPO, MYPOP,
VPS37B, ELMOD3, PNPLA8, PKNOX1, NT5C3B, UBR4, GOLGA8A, RTEL1-TNFRSF6B, TDG, AP3B1, SEC11C, C19orf85, FOXRED2, LPAR2, UHMK1, PTTG1, PKN3, NIT1, LIG1, MRPS30, ZNF678, SLC22A7, MAIP1, BCL2L12, PHF11,
NKIRAS2, SLC2A13, GATAD2B, LIPT1, TFPT, ACTB, MAP2K6, RNF19B, ZNF630, PML, XRCC5, PTK2B, DEFB128, GLS2, GRIN2C, KIF3A, GPN2, HIVEP1, STC2, MYOZ3, NDUFC2-KCTD14, ZMIZ2, PKD2, RAB31, ERLIN1,
CTDNEP1, DENND5B, RNASEH2C, DCTN6, EXT2, TCF4, ZNF519, PIP4P2, PPP1R37, NCOA1, MTHFD1, FMNL3, DAB1, MAP7, ZNF578, FCRL4, ADAM29, MANEA, IWS1, ESD, GHRL, ETFB, FTSJ3, MINK1, WDR44,
WDR81, CDC42BPG, CDKN1B, BORCS7-ASMT, PSPC1, PLAC8, TRAF3, ADAP2, CCSER2, IFT172, RBM27, AKAP9, ISCA1, GRAMD4, GHITM, SEMA3B, ADAM9, RBMXL1, CCDC85C, FKBP1A, TNFSF10, CFAP410, STK35, MAPK12, GASK1A,
KNL1, FAAH2, NME3, SUMO3, ADAMTS7, MRM2, PFKL, SYF2, RIPOR1, ENSA, RABL6, ALKBH6, SAMD15, ZNF384, ZXDC, CNR2, RAB2B, TMEM201, ZNF843, CRABP2, OR51D1, HMGCS1, UQCRQ, ACBD6, RRP1B,
ETV5, RREB1, ADPRHL1, NACC2, ANKRD11, DHX37, ZFX, APOLD1, UBAP2, STT3A, MAPK1IP1L, MYL5, SLC3A2, C5orf58, NPPA, NUTF2, SFMBT2, MYCN, SCLY, MKLN1, GRK4, PSCA, CSF3, CLDN23, ANGPTL6,
SLC2A12, TGFBR3L, HACD4, ZNF20, DYNLT3, RRAS, TYK2, FAM32A, RPL35A, C1orf141, EP300, SCD5, ADAM17, EML4, CEACAM5, SLC18B1, ZNF33A, PKN2, MARCHF8, METTL22, EIF4G2, RSPH6A, INO80B, C2CD3, TRAF3IP2,
HCFC2, PTPN11, ZNF25, WWC2, CCDC59, PHAX, IST1, NSMCE4A, PDIA5, TNRC6B, PTPRM, FKBP8, MAD2L1, NSUN3, AGAP3, PRKD2, CRACR2B, CD200R1L, HHLA2, NPHP3, DSCC1, CTSE, ZNF688, MCRIP1, TMIE,
MIOS, FERRY3, VAMP3, VAC14, SLC16A11, CSNK1G3, TBKBP1, RHOV, GAMT, TRAJ42, DDX39A, POLE3, PARPBP, DYNC2LI1, FCRLA, SLC5A7, SPNS1, POR, DTX4, SP140, TM9SF1, FKTN, CMSS1, RCAN3, FBXO38,
LRRC56, ADGRB1, MRPL41, SLC39A9, MTERF1, XAGE2, SGCE, SNRPN, RPS12, NBEAL1, MAMDC4, WNT8B, DUSP1, ZNF506, NIPA1, ITPRIPL1, TUT1, ZNF543, NR4A3, TMCO4, DUSP19, MRPL49, MKRN1, DOCK7, ZBTB22,
PTK6, DNAAF19, QRSL1, NAIF1, FLOT1, MRPL4, ZNF185, CEBPA, RCN1, AZI2, RILPL1, CPNE2, SS18, CREBBP, COMMD7, UTP3, KIAA0319L, STAP2, ZNF793, ANKRD29, ADPRH, KCNQ5, TMPO, MICAL1, C19orf73,
MED28, NUS1, CLBA1, TNFRSF11B, DNAJB11, GUK1, TRIM13, CLCN2, AKR1B1, RSU1, POLQ, ZNF12, EDEM2, GLE1, RBAK-RBAKDN, ZNF75A, MEX3A, PCBP2, SOCS2, ISG15, SDSL, PCP4L1, ANKRD65, MREG, DENND4C,
MAP3K5, TMEM266, CADPS, A1BG, CERK, RAD50, GRIN1, ESS2, NOL8, TELO2, MINDY4, CA13, GABARAPL2, GARIN5A, SIRT2, SOCS3, MALSU1, RGS10, RO60, SHC2, TAOK1, RSBN1L, THEMIS2, LIMK2, POM121L2,
MAPKAPK5, DMRT2, HAX1, FKBP4, RHOA, STAM2, RIMS2, PFN3, NCEH1, CTSA, ESCO1, VWA5B2, ZNFX1, MIF, ZMYND12, DPF1, PCCB, GPR35, ZNF165, TRPV2, INTS3, TMCO6, COPS6, RNF114, GAPDH,
NUP42, PPP1R13B, ZNF473, UNC119B, TRGV1, TIGD5, SAMD4B, NHERF1, MED30, ATP5F1E, DDX18, DUS4L, EIPR1, PITPNA, TMEM120B, NUDT7, PRKCB, CCDC127, TRAV6, PIGY, FREY1, TNFSF13, BORA, MPC1L, HHIP,
TRAF7, NEMP1, KCNA5, SKIC3, LIN28A, ECH1, PIGM, SRF, ZNF146, PMAIP1, LETM1, URM1, VAV2, GSR, AQR, CTSO, ADIPOR1, KPNA6, TMEM182, MZT2B, ALDH3A2, DPY30, PLA2G4F, BRCA2, REEP4,
RPS16, RAB7A, CCNL1, IRF2BP1, ADAR, IDH3B, XPO4, HEMGN, ARF4, RBM33, TBC1D5, SNAI1, MEX3B, FANCC, RBM8A, CHERP, MRPL40, RTP4, ATP9B, HMGCL, ZNF816, ABHD18, ANAPC16, PTBP3, ZNF45,
HOXC4, KANK1, KLF7, SHOC1, DHX30, NFE2L2, GADD45GIP1, RBL1, BARHL1, POGK, INTS15, ANO10, DMBX1, PNPLA7, IL27RA, PROSER3, SNX21, SLC50A1, MRPL21, DHX58, ZNF177, POLR1C, COXFA4L3, PRMT2IP, GET3,
PDCD10, ZBTB47, EIF1B, GATA2, TRIM21, POLR2H, C18orf32, MARS2, STRADA, DBX2, RAB3GAP2, RPS28, SEC16B, NEURL4, CCDC28A-AS1, MAP3K1, SBF2, PHACTR3, GLTP, SUB1, RUNX3, ELL3, ITGAL, FUS, SLC39A10,
KNTC1, RIC8A, PPM1H, ANAPC1, NSA2, SLC26A5, NCAM1, ELOF1, PFDN6, DNAJC6, SERAC1, DCUN1D2, DYNLT1, BLOC1S4, NARS1, GPR160, ANKRD49, MBOAT7, PHLPP1, DGKD, NLRP3, DGCR6L, TPP1, LRP12, PNPLA4,
ZNF140, CEP152, GOLGA7, CBY1, MYO9B, TNRC6A, MCRIP2, UBN2, HEXIM2, OSGEP, KRT1, SDCBP2, LTC4S, MSH5, RBM10, KCNG3, PTPN23, CCDC32, PRKRIP1, CHIC2, RPS15A, ADH5, SHMT1, CCS, ZFAND3,
NAB2, TIMM10, ADAT1, MIER3, PGBD1, UQCC6, KIF5B, COPRS, REV1, ZFAT, SLC16A5, CASP9, ZNF142, IER2, PANX2, CRACR2A, ARPC4, TOP3A, LRRC59, NKIRAS1, FNBP1, VPS39, ZKSCAN7, ANKRD62, AP1AR,
RALGPS1, TOMM20L, GIMAP2, HTR7, DPH7, FBXL3, SERTAD3, CDKN2C, PKIA, GFOD2, PIMREG, TMEM217, FANCI, NISCH, MNMIP1, WDR33, RAB37, NUMBL, PDGFRB, DRG1, MSH2, XKRX, S1PR4, AREG, MRPL51,
NCALD, HPR, CTDSPL, CENPBD1P, ZCCHC3, MRPS10, ZSCAN30, PLXNC1, KRTAP10-9, TAX1BP3, LOC102723971, TEX55, TCTN2, CNTROB, PAXX, WASF2, WDR26, LMTK2, C11orf24, FAM234A, CHCHD3, SCN5A, MTUS1, SETX, GNB2,
ZNF841, AASDH, ADM2, PTHLH, COMMD2, ZGRF1, MCM4, SMARCAD1, KLF16, ST13, SMIM19, SCO2, ATP5F1C, RAD1, SRXN1, RIF1, HLA-B, PTPN4, RPAP3, RBM12, RAB34, ABCC5, ZNF566, COQ6, KRTDAP,
AKR1B15, POC1B-GALNT4, ZNF256, USP32, MCAM, MPV17L2, BNIP1, GSTM2, NKX3-1, RANBP1, NCBP2, MRPL38, RFX7, TIMM9, CNR1, SURF4, SENP6, NCR3LG1, IFT25, CST8, MAN1B1, PI4KB, PRXL2B, NACC1, UBE2V2,
LYPLA1, UPK3BL1, SLC9D1, ALPP, TSHR, PHF1, ZNF215, SLC39A1, TOP1MT, TMOD2, DDR1, CTDP1, HSPA13, PAX4, UBP1, NOD2, SNX20, RABAC1, MAP1A, METTL6, CNDP2, SHCBP1, RNASEK, SENP7, RALGAPA1,
MYO19, TRAV26-2, FAS, TBCD, ISL2, PDCD2L, CCT2, WDR75, ATL3, KDM4B, PTCH2, ZNF282, KRTAP12-4, NOCT, IKZF4, TUBG2, USP29, GLMN, COX15, GIT2, BZW2, MED16, THAP10, LENEP, OPLAH,
PRR23C, CREBRF, PLAAT4, ABCD4, IL17RE, MYEF2, LOC112694756, GNL1, FIG4, PRR18, ODAD4, FGF11, CD28, CLK4, TMEM207, CYP51A1, VAMP1, MMS22L, TFB1M, ETF1, RPS3, TEX30, C9orf78, TBC1D8B, GPATCH4,
SMAD1, IER5, CAPN7, ABAT, RAB11FIP1, DUSP16, HECTD4, ATP2B1, ABR, CEP97, LGALS4, DDX39B, CNPY4, SLC16A7, CPA6, PDZK1, CYP2D6, HCCS, ACAD11, VPS33B, CYB561D2, TRAJ35, HIVEP3, MMP23B, GAB2,
NOP56, MAPK14, SMAP2, SGPL1, E2F7, ARF6, HHAT, LRP2BP, ZNF436, ARL4A, SLC12A4, SLC12A1, RNF168, DUSP11, TRIB3, UQCRB, ZNF536, SLC25A18, ZFAND2A, TDRD6, CCDC107, DNAH10, SLC26A4, PAGE3, TRABD2B,
MED22, TBC1D15, ZNF394, RASSF4, CFAP65, HDAC5, ASF1A, ZNF511, TTC5, SAFB2, ACOXL, CMTM3, PLEKHM2, QNG1, TBC1D17, TRIM22, CCDC175, FAM241B, IFT88, CTSC, PCBP4, NSUN7, RALY, SLC25A3, SPMIP3,
MCM3AP, SNX33, SPTAN1, TRIOBP, TUBGCP2, PDE2A, DHX38, HSD17B14, UBE2E3, RPS14, COL4A6, RASA1, UBE3D, ADCK5, PEX13, NSD1, NOP16, INPP4B, CCDC62, DPH5, PPP2R1B, ILF2, CLUL1, ZNF300, NETO2,
FLYWCH1, ISYNA1, FXR1, PHAF1, CCHCR1, CSNK1A1, AIG1, STT3B, RPLP0, FBXW8, ZMAT5, BRIP1, ATP6V0B, EBPL, LRRFIP1, MTFR1, MAPK8, XPNPEP3, MIDN, IGLV3-16, SERPIND1, FAM47E, ICA1, WDR24, OTOP2,
FCRL5, ZNF141, TSPAN13, LRRC37A3, ADORA3, SLC66A1LP, DHTKD1, DDHD2, MAP3K10, SEPTIN7, XRN2, CFAP46, ARRDC1, SNURF, BOD1L1, E2F2, DAZAP1, CENPB, RNF5, ROCK1, PYGO2, HGS, DNAJB12, EVA1C, LCN15,
ROGDI, TOB1, LRP5L, NFIX, POF1B, COG6, FRAS1, MED9, DESI2, OS9, CACNG1, ZNF512B, ACP1, ACOT9, PPRC1, HNRNPC, JAGN1, ECSIT, NUP133, DENND2C, DNPH1, ZC3H12A, CEBPE, PINK1, PIGL,
KSR2, TMX3, HCAR3, RNF152, NPL, LRRC24, TMEM170B, GXYLT1, CDC40, RPS3A, PPCS, RHBDF2, ATAD2, SKI, ZNF433, RRP12, PGP, CNOT12, MYCBP2, SMG8, MMP16, ENO3, CD300LD, COPS5, ZC3H11D,
TRIM32, OTUD4, ZNF845, COL4A5, ABCD2, IL12RB2, ANTKMT, TNFRSF6B, GABPA, FAM91A1, LURAP1, ANKRD40, PPIL6, VPS25, PRKCE, ZNF550, MLLT11, PPP1R3F, SGK1, SIX5, MIER2, HSPG2, KCNAB3, TUBA1B, TESK2,
SH3TC1, FHL3, MOB3A, KMT2A, API5, HTD2, CCDC88C, PIM2, TOMM5, NOL12, FSIP2, USP45, D2HGDH, TAOK3, ENPP3, ZNF275, ZNF160, KLHL36, FNIP2, CBLIF, GAR1, LRRC8C, ACOT8, SLC35A2, ZNF19,
SCGB3A2, HSPB6, UBE2E2, SPIB, PPP2R5A, ERH, PODXL2, PDRG1, IRGM, HOXA2, RASGRP2, PLSCR1, DNAAF11, CSNK2B, EBAG9, MEGF9, DROSHA, GARRE1, PATL1, DENND1B, KMT2E, COASY, TIMM17A, TRAPPC3L, ZNF491,
KPNA4, ACAA1, E2F5, ZSWIM8, JOSD2, LRRC57, CHRNA1, SELENOH, MINPP1, C1orf54, CD8A, IFI27L1, EGR4, CHCHD6, ZNF471, USP9X, RCVRN, THOC5, ANKRD54, LTB, KHDC1, ZNF525, MSI2, POLR2I, MRPL53,
OR1L6, TSPYL1, RNASE11, GMNN, FXN, RRN3, DENND10, OTULIN, MAN2B2, ELAC2, TADA1, TENT4B, PPP1R21, PPP2R5D, VDAC3, RPL24, ZFC3H1, ELAPOR1, ARV1, BTBD7, ZFYVE28, CIB1, ZDHHC16, FBXO40, PUS1,
F2R, UNC13A, HPS3, SLC30A10, DLEC1, CFAP20, ACE, PRKCI, SPCS2, CDON, FAM221A, HSH2D, HLA-DMA, BFSP1, COG1, SPIN3, CWC15, CYP2U1, MXI1, ERCC1, OSGEPL1, DNAJC22, DENND4A, FBXO3, YBEY,
ENDOD1, EFL1, TAS1R1, KLHL24, ZNF710, ATOSB, CXorf38, PSORS1C1, COL4A4, N4BP2L2, ZBTB32, DGKZ, MAGEF1, PRAG1, HLA-DOA, LAMA2, CERS4, THNSL1, CCDC192, WDR89, GLT8D1, BTNL9, XRCC3, KIAA2013, HLTF,
RIT1, PER1, ACO2, CHMP1B, ANXA6, MMP9, DNAH2, CORO6, CYBB, DEPDC1, INO80C, RAB12, SFT2D1, FAM174C, INPP5A, STON1, CHURC1-FNTB, ETFDH, IFT22, AGO3, AUNIP, SLC9A8, TXNDC12, KBTBD13, RNF11,
PALM2AKAP2, PGLYRP2, ARL6IP5, SYVN1, HECTD3, NOC3L, DBT, RBM18, PDE1B, ASIC1, UBASH3B, TJP3, TOX4, ZNF18, GVQW3, PARN, HEYL, DCAF4, OSTC, FGF1, SLC25A40, KRT10, SYNJ2, SLC27A2, CA5B,
TRAJ50, DNTT, RAB23, MTLN, TATDN2, PHF10, TRPT1, FBXO11, SLC22A23, SURF6, IFI30, NMT2, NBAS, PBX2, ANKZF1, SNX14, COQ9, GNG8, PJA2, RAB40B, CEP85L, GCN1, POLR2A, GRIPAP1, SMIM7,
KANK2, SNX10, CLK1, NEDD4, TMEM268, ZPR1, INSRR, TMBIM4, PSMD14, HUWE1, KCNA2, MNAT1, ELOVL4, ERI1, RTL10, MTERF3, MLX, GTF3C3, FKBP1B, CFAP68, C6orf136, MGST2, RBFOX2, ZNF132, SIGIRR,
NSFL1C, MRPS24, DBF4B, ELF1, G0S2, MS4A7, ZNF865, SYCE2, ZNF850, P2RX4, METTL17, DUSP2, MFSD1, ZNF75D, KREMEN2, ISY1, GRB2, LRRC61, TSPAN14, SHKBP1, TMEM71, WWC3, PARD6G, TLK2, FIGN,
MAP1LC3A, C4orf33, MED12L, PDIK1L, LAMTOR5, NT5DC1, EIF3K, CDCA2, SLC25A25, IPO8, UQCC2, WAC, IFT52, USP27X, RNF169, NOG, HSPE1, OGA, IPO7, PTRHD1, SLC26A11, ZKSCAN2, TUBB4A, HBS1L, ELOVL5,
BTF3, PRRC1, SNAPC2, PLA2G4B, ATXN7L2, SIPA1L3, HMGB1, SLC15A4, LDHAL6A, YEATS4, SLC35D1, MLYCD, XAF1, TDRD1, CYP3A43, SLC25A33, SNIP1, ANKRD28, EBP, MSC, BET1, ZNF670, GDF11, SCMH1, CUTA,
LRRC14B, C17orf67, AGO1, GALNT11, PHF8, IRF4, DHRS2, LCTL, P2RY1, TRAPPC9, ZBTB38, CLDN12, RNF24, LSM1, KANSL1L, OBSCN-AS1, UGGT1, ZDHHC20, LRP2, SH2D3A, TSG101, EIF3E, ODAD1, SEC22A, VRK3,
PYY, ODR4, GNL3, ITGA7, AASDHPPT, ARMH1, BPIFB2, ZNF575, DDX25, NECTIN1, ZNF417, PAN3, BYSL, GNG5, TMEM14C, ATP6V1E2, IPO5, PYROXD1, TREX1, HARS2, TRAF4, THUMPD2, CATIP, DBP, ZNRD2,
MORN5, PPP3CC, TRAF3IP3, GEMIN5, SND1, PTOV1, CEP68, AZGP1, UPP2, MPDU1, GPCPD1, KIF14, ZC3HAV1L, ATP13A4, SNUPN, ZNF221, BAIAP2L1, MSGN1, IGKV1D-43, CCNB1IP1, TTI1, TBL1XR1, TMEM238, ACOX1, RAB35,
LMNA, STARD3, SUMO1, SETD6, MACF1, DHX35, PSMB7, RNASE6, ELFN1, CENPA, EMC4, TAB2, OXSM, FANCD2, BLNK, NSMCE2, RAB43, ARIH2, ANKRD24, MUC13, RORB, ASAP2, KDM5D, POLR1E, ALPL,
PTER, LAMTOR1, HAS1, GUF1, VWF, NT5C3A, OSBPL10, TECPR1, SLC25A23, ZNF30, ARHGDIB, TST, TP53BP2, EFNA4, CXXC4, GALNT1, RFNG, ITPRIPL2, MBD3L1, COL13A1, POLR1A, PRKAG2, SMPD1, CNRIP1, TNFRSF18,
ABHD14A-ACY1, LOXHD1, MRPS22, SSC4D, RBM15B, NCAPG, POLR3GL, TMEM123, POC5, CCT6A, ZNF354B, STUB1, PITRM1, TOMM7, SH2D4B, BANP, CDKL4, NOL3, GSDMB, SSBP3, PCNX3, HINFP, TFAP2A, ARHGEF11, MPC2,
CAMK2G, IFFO2, FAM174A, ZFYVE1, CFAP58, LIX1L, ATP6V0A1, KCNQ2, ENPP4, LHFPL1, CILP2, RECQL5, MAML2, C10orf55, MTHFD2L, UBR2, ASXL3, AMIGO3, ENO4, F12, ARRDC3, RAPSN, ZNF497, GNAI3, MAPK8IP3,
PSD4, PKD1L2, ANKFY1, NOP10, LEPR, NUP188, ACVR2A, CCDC69, TIMM44, TXNDC17, PARP2, RILPL2, KIFC1, GOLGA4, ACADM, RIBC2, TMEM213, LSM2, PSMB8, ANKRD13B, DCAF13, SH2D4A, MEST, DNAJC7, HSF4,
MRM3, RTN3, TCF7L1, ERC1, CDH17, CCDC25, TMEM98, SOX12, COMT, RGS1, BLOC1S5-TXNDC5, EEF1AKMT3, ZNF484, INSC, BORCS5, SBK1, C6orf132, SLC7A1, BBS4, ATN1, WDR19, GRK5, FAM161A, AGBL3, CMIP,
HEXIM1, TCAIM, C20orf96, RMI1, MDFIC, RELA, KDM2A, SS18L2, POLR2K, ERVK3-1, TTC7A, VAMP8, TRIM26, RBM47, JPT1, ARMS2, ABCA4, MAB21L3, TRAJ1, ACTL6A, FUCA2, MRPL16, BMS1, ANKRD13C-DT, CENPL,
RASGRF1, TAF2, RWDD3, RFESD, B4GALT7, ASCC3, SDHD, S100A6, KCNK5, COQ8A, ZNF587, MARCHF5, TCEA2, HSD17B11, PPT1, BRIX1, GHRHR, RIN1, CSF1R, TFEC, HNRNPL, SCML4, RFT1, FHOD3, ASPH,
SSUH2, NLRP7, RNPEPL1, TOGARAM1, TTC27, GPHRB, NUDT15, HIC1, PEX1, TCAF1, BIRC7, ELOVL7, BOC, EFNB1, CPLANE2, SLC33A1, WDR97, TMEM120A, CPEB4, PRR12, KLHDC8A, OTUB1, KLHL12, ELOVL6, IMMT,
ZNF266, TSTD3P, SPEM1, HNRNPUL2, UQCRC2, ATP5PB, HELLS, CEP112, PPARD, PMM2, GNG3, SMCO4, RPL7L1, TROAP, MSH6, MAP4K1, HMGCLL1, IGHM, DYRK1A, SNX17, ASB10, NDUFB10, FBXL17, CDS2, LRSAM1,
CCZ1, RARG, RBM26, GAA, ELOA2, FAM78B, GNAT1, TMEM161B, PLEKHA2, ABHD15, MIB1, SACM1L, NOP53, NRG1, HELQ, BUD13, UXS1, ARMC12, FGD2, TACO1, KRABD3, ZNF576, FAM89B, CARHSP1, FHIP1B,
TMEM80, CRCP, SGK3, CCL25, POGZ, ICAM5, POLB, CEP104, BLTP3B, COQ5, DDX20, VARS2, CTDSP1, SEZ6L2, DIO2, TBC1D25, PQBP1, CYS1, SELENOS, MARCHF3, MCMBP, GLYR1, AP3S1, GPX8, RNFT2,
TMEM86B, ELK1, RALGAPA2, TM2D1, POP4, ARHGEF12, ZNF169, GPD1, LTBR, H3-3A, F2RL3, TEKT1, ATG4A, EDN2, GAS7, KIF23, DNM1L, EIF2B3, RUNDC1, BRI3, H2AC12, HERC1, MBD2, LMBRD1, KIFBP,
CHM, TRIM69, AVPR2, PIGK, FAM193A, SBF1, UGCG, PRMT1, SLC66A1, DDRGK1, HMGCR, ADCY6, DCUN1D5, DHX8, SMNDC1, CGB2, S1PR5, NCF4, HSD17B2, CCDC38, INTS1, IGKV2-24, OAT, CRKL, SEPTIN6,
TSSK6, BAG2, HDAC10, COMMD3, MUC1, ATP8B3, OXCT1, OSCAR, TFAP4, SULT2B1, MORC1, TMEM260, OARD1, ADAM11, TSPYL5, SDF2, RSRC2, METTL18, MLLT6, PITHD1, ITGA10, SEC14L1, TTF1, RBM14, C1QTNF5,
EFHD1, MED13L, RPS10-NUDT3, RAD54L2, MARK2, TUBD1, SKIC2, ETS1, NUDT16L1, DLX4, GGPS1, MIEF1, ZYX, LRP10, TRDJ4, DNM1, FAM229B, ZNF737, GLIPR1L1, ALX1, TACC1, SHPK, THAP11, EEF1E1-BLOC1S5, FLRT3,
BEND3, NPDC1, ACY3, NDUFS1, MRPS18C, C8orf82, MARCHF9, PSMD10, LRRC8D, ATP5PD, WDR25, RPSA, RGCC, DNAI1, SDCCAG8, CCL20, CHRNB3, MASP2, CADM4, MACROD1, SOX30, ITPRID2, SMIM14, PSMB9, DSTYK,
SLC35G6, TBX6, ATG12, ELF2, CNTD1, NUP58, HSPA1L, RPL23, HLA-DPA1, ATPSCKMT, DMC1, PCBD2, ZNF331, MYLK, FAM221B, SCEL, RAB5A, WFDC5, GPR149, CRIPAK, ETV3, RBM17, CEP164, DDX51, DYM,
KNOP1, MORF4L1, OGT, MYO1D, PSMD11, MRE11, STRN4, CHRM1, TNFRSF12A, EIF2S3, CR1, EDC3, SLC1A4, NDC80, SGCB, ZBTB9, FCER2, NFKBIA, CHEK1, KMT5B, YIPF6, ZNF280B, ZNF649, SLC37A1, GCFC2,
SLC43A1, AK9, LPXN, SLC2A6, BBS7, THBD, ZNF3, IL27, AAGAB, HNRNPH2, SLC8A2, LHB, PAAF1, AGO2, TOR1AIP2, GBA1, ATP1A1, SNRPD1, ITGA5, GDF15, MEX3C, HSDL2, FAM241A, TBXAS1, MCF2L2,
CPHXL, BNIP3L, CNN3, CCDC50, APOC2, FHOD1, EFNA1, NICN1, MOCS3, CH25H, NIT2, TUBA1C, ATXN1, LRCH1, P4HA3, SFSWAP, WIF1, UBE4A, SPC25, MTRR, STK4, CCAR1, URB2, RYR1, ZNF285,
TLCD4-RWDD3, NBEAL2, MYADML2, INKA2, UBA5, ALKAL1, KRT13, WDR53, COPZ2, LASP1NB, NOAZFP, SLC35G2, FAN1, LYAR, EPM2AIP1, DYNC2I2, FZD1, TMIGD2, TRAJ9, IGLV3-12, M6PR, GNG12, HPGDS, LRFN2, NDUFV1,
RABGAP1, PEX26, TWSG1, PRPF18, RIC1, PWWP2A, CRYAB, KCNN1, CEP126, MATN3, ATP8B1, TMEM94, RABL2B, MSMO1, CRLF3, TPRA1, ATF6, IRF2BPL, RNF139, FHIP2B, DDIAS, LRIG1, PIAS3, LSG1, PKD2L2,
PLCD3, NLRP4, RND1, IL4, SEM1, TRAPPC10, ECE2, NDUFB6, VASN, SRSF5, PPP4C, LIPA, IL9, FIBP, RFXAP, DORIP1, DEF8, SIRT1, TIPRL, TMEM25, DNAAF1, RAD51AP1, MRPS34, FGR, SUCO,
SAT2, DHRS11, GALP, ZDHHC8, GPR132, KCTD2, PPP4R3A, DEDD2, GTF2E2, AUTS2, INPP5F, LTA4H, RPA3, DCXR, CDPF1, COP1, TCF3, SNAPC3, NPB, RPL26L1, C1orf56, TRIM17, APH1B, REL, TTC38,
SBDS, RNF10, PRKAA2, ITGAV, INTS5, SLC6A16, ZNF555, P4HA1, ZFP1, CINP, FCRL1, MRPS17, AURKA, PLEKHM1, NT5DC2, TESMIN, SLC17A5, ZSCAN32, TRABD2A, SLC25A27, GLDC, FN3KRP, VCAM1, CKLF-CMTM1, ANXA2,
SLC35A3, SERP1, SYNE4, SCN4A, PRICKLE2, CEP85, ZNF510, CKAP5, RAD23B, ERMP1, MAST4, ZNF442, DNAI4, TENT4A, SUCLG2, WDR82, ZNF362, HMGB3, HSD11B1L, IRX5, CFAP298-TCP10L, BICDL1, TMSB4X, EIF4E, SLX4,
STIL, ARL6IP1, PTPA, RPL34, RAPGEF2, CXCR3, NEMP2, MVD, GORASP2, MLLT3, PYGB, TBC1D9B, SNX31, TAPBP, ATP6V0C, PES1, POLR2J3, CNOT6, THOC2, OSBPL9, RUSC1, UFL1, ATXN2, ST6GAL1, C2orf69,
RRP8, TEX44, ALMS1, DYNLL2, MED23, CYP7B1, CHCHD7, BSG, UBE3A, TIMM8B, KIF21B, ENPEP, PDLIM1, DMD, CHEK2, TESC, HEMK2, LAX1, CCR5, DEF6, TAF5L, MRPL44, BASP1, TP63, CFAP298,
ZNF846, ZNF626, ATP11B, AEBP2, ASAH1, C19orf48P, SLC44A2, JOSD1, FMO4, TPD52, RNF44, IGKV2D-40, CAP1, POLD3, CCDC152, CALN1, DEMA1, SLIT2, MARCHF2, GLO1, NOL7, SNX18, ZNF329, CCDC88B, COMMD3-BMI1,
FBXO48, ABTB2, DPYSL5, GPR22, TIMM21, SMG7, NEUROG2, FAM117A, HAAO, R3HCC1, TCP11L2, ETHE1, TTLL9, ATAD2B, MRPS15, RBM22, TRAPPC5, PARP8, TSR3, ITGB2, NUDT2, NCBP1, FOXP1, UBE2V1, NCLN,
PEBP1, GNPNAT1, DHFR2, CLN3, MLF1, CCDC85A, ARHGEF2, HS3ST5, AFDN, CEP120, PPP1R3E, EYA3, COMMD5, TAGLN2, RASSF2, GALE, MAT2B, ITFG1, ZFAND2B, WBP4, NADK2, NOXO1, IFT38, ELMO1, SEH1L,
BAG6, TRAJ2, SPIN4, MRPS27, MAGT1, BEST1, ENAH, TPCN1, AKR1A1, ALOX12B, ZNF763, HPS6, KCTD17, NCOR1, CYBA, SCN3B, VLDLR, YY1AP1, FTCDNL1, ZNF581, TRAPPC14, FSAF1, C1orf159, ELP1, RNF13,
EPB41L4B, COX6B1, OR8B12, CIZ1, ARHGDIA, SPNS2, PLCB2, USP8, SLC45A3, LIME1, PRKAA1, FHIT, TAS2R14, KATNAL1, DLL3, INTS12, ALPK1, MCM8, SSBP2, KCNMB4, PGC, CNBP, VPS37C, ZNF101, VPS11,
UBE2R2, ZNF732, METTL21A, TP53RK, IL17RC, LMO2, ZBED4, TC2N, SLC4A7, FAM194C, HSPBP1, CEP131, FLCN, SIRPB1, NDUFB7, LARP1B, ZNF41, PTPN1, CD248, SECISBP2L, HELZ2, DNAAF2, CLEC4D, CYCS, PNOC,
ZBTB48, IL10RA, TALDO1, NHERF4, ZCCHC2, TMEM183A, ZNF283, EIF4A2, PLEKHJ1, ETFRF1, DAXX, ITPR2, ACSL6, YARS2, WDR35, PGBD2, ATP6V1A, GPR83, PTP4A3, PKDCC, TYROBP, MYBPC1, TRIP6, AMIGO2, RGP1,
PXDC1, TARS3, DNAJB13, FRMD6, JAK3, ZNF470, UNC5C, CYB5R5, CDH20, PPP1R27, PRR33, TMA16, VARS1, PANK3, SIDT1, AURKB, LILRB1, PDCD5, STYK1, ZNF829, AANAT, KCNJ12, CSGALNACT2, C5orf52, TSGA10,
PLEKHH1, DCAF7, POFUT1, NFE2L1, USH1G, KIAA0319, TAP2, TMEM52, SLC29A1, NEU1, LY6E, ARID3A, TATDN3, NCAPG2, CTC1, CRELD1, URB1, PPP1R15B, NEURL3, CDKN1C, SH3BGRL, RAMP1, CLPTM1, ZNF219, XRN1,
VPS45, MEGF8, MTNAP1, CABP1, MGRN1, TSEN54, IGHV5-51, SLC29A2, IQSEC1, DYNC1I2, COX18, USP28, NRF1, ACAD9, ZNF544, RNF122, DCTN4, SULT1A2, INPPL1, PRCD, ELAVL1, ZBED8L, FAM216A, EMG1, C2orf68,
RBM28, LUZP1, AMBRA1, LANCL1, EIF3M, ALAD, OAS3, CDC27, PIK3C3, VPS28, ACER3, SCNN1G, ST3GAL5, FBXO9, CCL5, CERS2, SH2B2, SLC9A5, CRLF1, H2BC21, HYCC1, ZNF746, MMP12, RAB13, IGLJ3,
MAFF, ANK1, RNASEL, UBE2D2, B9D1, STARD5, RPS2, ACTR10, TES, LRRC25, EIF2AK4, SRCAP, SCN3A, DDX24, DEPDC7, SLC22A5, VAT1, RHOJ, PDP2, MAF1, ATP13A3, PYURF, ADAM8, ZBTB1, GNS,
SCD, GOLGA5, TMEM259, PAXIP1, EVA1B, TIMM13, ZNF652, TAB1, DMAP1, SUCLA2, GET4, TRBJ2-4, ORC5, MTURN, AFF1, SH3RF1, HERC5, TLE3, XPC, RUFY4, DIRAS1, POLK, LTO1, NGLY1, BRAF,
GPR153, TRAV18, ANO6, IKBIP, WDR83OS, UCK1, TMT1A, PACSIN2, SPCS3, ASPHD1, PIWIL4, FARS2, RSRC1, HJURP, NPPB, PTMS, MPEG1, TRIP11, WDR77, USP14, ZNF786, PRKCZ, FSD1, RAB3A, MED4,
MIIP, CDC42SE1, GIGYF2, SSR3, MFAP3, ADAD2, SYNGR4, EMX2, SPMIP4, ERCC3, BOD1, ARHGAP17, EZH2, REEP3, STARD9, ASTL, PXMP2, ATP2B4, ORC2, SNX29, COMMD6, TMEM127, GPAT4, TMEM95, PHF2,
EXOSC8, ABCA6, LAT, DENND4B, IFT122, SRGAP1, SNTA1, MAP3K12, FNDC8, FLVCR2, SOD2, TRAPPC2, CENPF, SUMF2, GMDS, GBP4, ANKLE2, IQCC, MAP3K21, NCAPH2, CMTR2, ULK4, LIG3, OTULINL, CST9L,
CCR8, RNASE4, BRPF3, RPN2, TMX4, PIGF, MED31, KCNH1, RAP2B, CORO1B, ST7L, CBL, SFPQ, PARP11, KDM3A, MEF2B, ZNF233, DISP2, ACOT7, TLE5, EIF2AK2, IDI1, CENPH, CALHM2, TUBA1A,
TAF3, STK32C, CTLA4, TYW3, NAA38, CCDC116, CSTPP1, FAM219B, CEP135, DNTTIP2, ATP6V1G2, GTF2A1L, CAMK2N1, CCDC80, ELAVL2, SH2B1, MVP, NUP62, MGST3, CDKN2A, VASP, MCTP1, TNPO1, CCDC43, TTC21A,
ATPAF1, NAA50, KLK8, CDKN3, TRIM65, TRAPPC11, USP13, DUSP5, MAF, ZRANB2, EZR, DERL2, SPAST, TCN2, MRFAP1, ZNF724, DLG2, CD5, RND2, PHPT1, RAB21, PIN1, RPAIN, PHF20, TTLL12,
CORT, GTPBP10, CAMLG, BMI1, RAB20, ARSK, STK11IP, ETNK1, MC5R, CIC, EXOSC4, UPK3A, RFK, ADGRB2, FAR2, EIF4EBP2, MMADHC, PARVB, DPCD, CCL22, LRGUK, ZNF709, TXNRD1, ZNF263, PPME1,
KRT222, LLGL1, DEPTOR, MOXD1, PAQR3, TACR2, KMT2C, TSNARE1, ARMCX4, PCNX4, TPST2, PHF19, RHNO1, TRAPPC8, ZKSCAN8, NPRL2, CD82, STRIP2, MON2, GNPDA1, GTF2A1, NAA80, TRIM38, PCDHGA3, HSPB9,
ZNF407, TUBB4B, FKBP2, QSOX2, CNTN4, TRAPPC4, ZCCHC14, CD86, HMGA2, CYP46A1, PKN1, NRN1, RAB3IP, TBC1D1, OR4B1, CENPI, NPR2, TSPO2, FUBP1, SPEM2, CPOX, PLXNB2, TRIM36, PABPC4, NDUFS5,
FIP1L1, KLHL11, MED18, GORAB, RSBN1, RP1L1, HDDC2, SIDT2, GALK2, IGHV1-58, PPP3R1, ZBTB40, ELMOD2, ANXA2R, SOX2, MFSD6L, ATRN, DAOA, RNF38, BCKDHB, DVL2, COPS3, TMSB15B, GPRC5C, KDM8,
KIF13A, TPRX1, PUS7L, HDX, KLRG1, SLC52A2, CAMSAP1, CLTC, IFT46, PXT1, CSDE1, EFHC1, GNA11, CAPRIN2, NUDT9, SLC9A6, KCNN2, MRPL34, CDC37L1, MED12, TTL, RNF217, RPS27A, COL9A2, PRH1,
CBX7, DAZAP2, CYP1B1, RFX1, EPS8, STARD3NL, NMRK1, SLC16A6, PCSK5, TRIM8, DQX1, JPT2, RNASET2, ZNF23, CREG1, MYCBPAP, TXNL1, ISX, DBF4, PTK2, AXDND1, RFC1, GPR157, EHF, TMEM67,
PREPL, CNTLN, ZMYND19, LSM11, PPIH, USP46, TTC36, ATP5F1EP2, TNS2, TBC1D32, PPP1R3G, EI24, REC8, TM2D3, PDCL3, SLC47A1, ADD1, KMT2B, DIS3L, PRRX2, CHD6, WNT5B, KRR1, SLC37A2, SETD1B,
CCNYL1, GEM, SMARCB1, LRCH4, TTLL1, KANK3, PSMA1, ZNF548, RPL19, VXN, C11orf68, PACS2, BMPR1A, ZNF318, SRSF8, TTC14, SERPINB8, SQLE, AAK1, GTF3C2, STIM1, EIF3G, CC2D1B, PPP1R14B, HPF1,
PRDM11, CLDN22, TRAJ11, GPR18, NHEJ1, KLF13, MRPL48, POU6F1, SNRPD3, HYKK, AP1S2, FUZ, PRKDC, LIPN, ZNF222, ANKRD44, GRSF1, SNTB2, AKIRIN1, LIAS, SLC25A42, SCAF11, EBNA1BP2, TREH, PRDM4,
DDB1, TIGAR, GALNT4, BSN, TCTN1, FOLR3, SMIM12, PEX2, SPINDOC, RCC2, NFYA, MTIF3, PEX16, LRP3, TUBGCP6, UGT1A3, SCGB1D1, ANAPC4, PTGR3, TMCC1, NUP37, CCDC18, RWDD4, H2AC11, LBH,
PAX8, SESN2, BLTP2, MRTFA, SEC22B, SUV39H2, ZNF205, RINL, DNASE1L3, PURA, FSD2, BBX, ATP5MF, CEACAM8, ATP2C2, SPACA5, H2BC13, TSPAN15, GBP6, RNF146, CD274, CCDC66, HPCAL4, SPHK1, IRF8,
CPSF3, DYDC1, FNTB, PRND, NUP210, CAPZB, RBM48, VNN2, RCN2, ZNF214, DPH6, UNG, C22orf23, TNFRSF11A, POM121C, CENPK, RTCA, ZBTB43, SPTSSB, PSMG3, TMEM270, PRLR, SMURF2, MSTO1, ALAS1,
EFCAB6, APIP, ZFAND1, C18orf54, BRSK1, SPIN1, USF2, MAPKAPK3, ZNF337, SBSPON, CIMIP1, POLH, ZNF572, FSBP, SPC24, B4GAT1, EBI3, USP49, RRM2B, RBM19, TRBV14, TRA2A, TBC1D7, ZNF765, SAR1B,
ZNG1C, GGA2, CACNA1S, SIGLEC10, FOXJ2, ANO8, OPA1, CABLES2, PIGV, DDX19A, ZNF461, UFD1, ATP11C, PRXL2A, EEF2, PROB1, FHDC1, ADNP, GABPB2, DYRK1B, SP4, EXOC1, PGRMC2, HCLS1, STRN3,
TSPOAP1, ARPC4-TTLL3, YJU2B, CD84, HMX3, CIITA, ZBBX

Transcription factor: POU2F2 (POU class 2 homeobox 2)
